Gene list: KEGG_MEDICUS_REFERENCE_TRANSPORT_OF_GLUTAMATE_EAAT
Species: Homo sapiens
Database: MSigDB 2026.2.Hs, KEGG MEDICUS pathways
Description: Pathway Definition from KEGG: Glutamate(extracellular) -- EAAT -> Glutamate(cyto). Transport of glutamate, EAAT. Pathway ID: N01884. Pathway type: Reference. Pathway class: nt06544 Neuroactive ligand signaling.
Exact source: N01884

Members (5):
- SLC1A3 (solute carrier family 1 member 3)
- SLC1A7 (solute carrier family 1 member 7)
- SLC1A1 (solute carrier family 1 member 1)
- SLC1A2 (solute carrier family 1 member 2)
- SLC1A6 (solute carrier family 1 member 6)
